SSNA1 (Homo sapiens): relations recorded in curated interaction databases

SSNA1 interacts with ANXA3 (BioGRID) [PMID 26344197]; BCAR1 (BioGRID) [PMID 33001583]; CARTPT (BioGRID) [PMID 33961781]; CDC37 (IntAct/BioGRID) [PMID 32296183]; CDR2L (BioGRID) [PMID 33961781]; CHCHD4 (IntAct/BioGRID) [PMID 26387864, 33961781]; CTBP1 (BioGRID) [PMID 26344197]; DGKG (BioGRID) [PMID 33961781]; DYNLL2 (IntAct/BioGRID) [PMID 27173435]; EHHADH (IntAct/BioGRID) [PMID 25416956, 31515488]; FAM9B (BioGRID) [PMID 33961781]; FXR1 (IntAct/BioGRID) [PMID 21653829]; GOPC (IntAct/BioGRID) [PMID 25416956, 28514442, 33961781]; HSF2BP (BioGRID) [PMID 33961781]; ITPA (BioGRID) [PMID 26344197]; KIF3A (IntAct/BioGRID) [PMID 27173435]; KRT38 (BioGRID) [PMID 33961781]; LCA5 (IntAct/BioGRID) [PMID 27173435, 28514442]; LNX1 (IntAct/BioGRID) [PMID 25416956, 29892012, 32296183]; MED29 (BioGRID) [PMID 33961781]; MED4 (IntAct/BioGRID) [PMID 25281560]; MYZAP (BioGRID) [PMID 26186194, 28514442, 33961781]; NTAQ1 (IntAct/BioGRID) [PMID 32296183]; NUP62 (BioGRID) [PMID 33961781]; PGLS (BioGRID) [PMID 26344197].
SSNA1 interacts with PICK1 (IntAct/BioGRID) [PMID 32296183]; PLAC9 (BioGRID) [PMID 33961781]; POLR2M (IntAct/BioGRID) [PMID 26186194, 28514442, 33961781]; PSMC5 (IntAct/BioGRID) [PMID 28292943, 28514442, 33961781]; RNF4 (IntAct/BioGRID) [PMID 32296183]; S100A2 (BioGRID) [PMID 33961781]; S100A4 (BioGRID) [PMID 33961781]; SCOC (IntAct/BioGRID) [PMID 28514442]; SDCBP (IntAct/BioGRID) [PMID 25416956, 32296183]; SPATA2 (IntAct/BioGRID) [PMID 19615732]; SRI (BioGRID) [PMID 26344197]; TANK (IntAct/BioGRID) [PMID 30561431]; TBC1D7 (IntAct/BioGRID) [PMID 25416956, 31515488, 32296183]; TCEANC (IntAct/BioGRID) [PMID 25416956, 32296183]; TIMM10 (BioGRID) [PMID 33961781]; TRAF3IP1 (IntAct/BioGRID) [PMID 27173435]; TUBA8 (BioGRID) [PMID 25416956]; TXN2 (IntAct/BioGRID) [PMID 25416956, 32296183].